# TBL1Y

Organism: Homo sapiens
Source: miEAA, TransmiR Transcription factors precursor

microRNAs (13):
- hsa-mir-6779
- hsa-mir-5009
- hsa-mir-6766
- hsa-mir-3648-2
- hsa-mir-760
- hsa-mir-4530
- hsa-mir-4519
- hsa-mir-762
- hsa-mir-663a
- hsa-mir-4638
- hsa-mir-5094
- hsa-mir-4521
- hsa-mir-10396a
